MAST2 (microtubule associated serine/threonine kinase 2)
Homo sapiens, KEA3, PhosD.All library

Content: substrates predicted by PhosD

Predicted substrates (9):
- UBE2L3 (ubiquitin conjugating enzyme E2 L3)
- SIX3 (SIX homeobox 3)
- UBE2I (ubiquitin conjugating enzyme E2 I)
- CHD7 (chromodomain helicase DNA binding protein 7)
- DNMT1 (DNA methyltransferase 1)
- MTA2 (metastasis associated 1 family member 2)
- KDM1A (lysine demethylase 1A)
- MTA1 (metastasis associated 1)
- ZEB2 (zinc finger E-box binding homeobox 2)
